Organism: Sus scrofa
Source: Gene Ontology annotations
Aspect: cellular component
Evidence codes: IEA electronic annotation

Genes annotated directly (1):
- SUZ12 (SUZ12 polycomb repressive complex 2 subunit): located in, IEA

GO term: sex chromatin
Chromatin that is part of a sex chromosome.
Identifier: GO:0001739
Parent terms: is a heterochromatin; part of sex chromosome
